ICD10:H535
Homo sapiens, DISEASES (Jensen lab), knowledge channel; confidence from 1 to 5

Genes annotated directly: confidence 5, MedlinePlus (9):
ATF6 CNGA3 CNGB3 GNAT2 OPN1LW OPN1MW OPN1SW PDE6C PDE6H
